GO0007020 microtubule nucleation
Homo sapiens, miEAA, miRWalk GO mature

microRNAs (22):
hsa-miR-24-3p hsa-miR-25-3p hsa-miR-484 hsa-miR-15a-5p hsa-miR-26b-5p hsa-miR-21-5p hsa-let-7b-5p hsa-miR-335-5p hsa-mir-31 hsa-miR-16-5p hsa-miR-196a-5p hsa-miR-18a-3p hsa-miR-324-5p hsa-miR-192-5p hsa-miR-23b-3p hsa-miR-215-5p hsa-miR-128-3p hsa-miR-101-3p hsa-miR-92a-3p hsa-miR-210-3p hsa-miR-193b-3p hsa-miR-320a-3p
